Organism: Drosophila melanogaster
Source: Alliance of Genome Resources disease annotations
Evidence codes: IEA electronic annotation

Associated genes (1):
- Dnaaf6 (Dynein axonemal assembly factor 6): implicated via orthology, IEA based on DNAAF6 (Hsa)

Disease: primary ciliary dyskinesia 36
A primary ciliary dyskinesia characterized by absence of outer dynein arms, defects in inner dynein arms, chronic airway disease and recurrent sinopulmonary infections, male infertility, and laterality defects in about half of patients that has material basis in hemizygous mutation in the PIH1D3 gene on chromosome Xq22.3.
Identifier: DOID:0111850
Synonyms: CILD36; DNAAF6-RELATED CONDITION; primary ciliary dyskinesia 36, with or without situs inversus; X-linked primary ciliary dyskinesia 36
Parent terms: is a primary ciliary dyskinesia
